Organism: Homo sapiens
Source: DisGeNET, all sources
Class: Finding

Score 0.3 or more (1):
- GALNT12 (polypeptide N-acetylgalactosaminyltransferase 12)

Score 0.1 to 0.3 (165):
APC, SHROOM2, ATF1, BMP4, BMP5, BRCA2, KLF5, MYRF, TMEM258, CCND2, CDH1, CDH3, CHD1, COL4A2, CYP17A1, DOCK3, LPAR1, EDN1, EPHA5, ETV6, FEN1, FGFR2, FKBP5, GATA3, GBA1LP,
GNAS, HLA-B, HLA-F, KCNH1, KRT8, LAMA5, LAMC1, LRP1, LSAMP, SMAD3, SMAD6, SMAD7, SMAD9, MMP2, MTX1, DRG1, NOS1, NOTCH4, GPR143, POU5F1B, RAD51B, RNF4, ATXN2, SLCO2A1, SLC22A3,
TBX3, HNF1B, TCF7L2, TRPC6, MZF1, TFEB, CUBN, SYMPK, FAM193A, RNGTT, HERC2, FADS2, GARRE1, SH2B3, ACTR1B, FRY, CLEC3A, POLD3, SCAF8, RALY, PCNX1, PLCH1, MYO16, MACF1, CHRDL2,
PNKD, LRIG1, ZBTB20, GREM1, OR1J2, BABAM1, LIMA1, TDP2, WWOX, RTEL1, ERAP1, L1TD1, TET2, TTC22, GPATCH1, PLEKHG6, ACOXL, CFAP44, MYNN, GNG12, EIF4ENIF1, ZMIZ1, PREX1, DIP2B, ELOVL5,
TMBIM1, NXN, HHIP, TNS3, CRTC3, BAALC, BICC1, KCNIP4, SBF2, CABLES2, TMTC1, USHBP1, DRC8, UTP23, ACTRT3, SPSB2, TUBA1C, TOX2, SLC22A16, RHPN2, TANC1, TENM3-AS1, BOC, BTBD9, SLC25A26,
POU2AF3, PIGU, PPP1R21, RIPOR3, VTI1A, CBLN2, NEK10, ZNF827, DENND5B, RETREG3, HSPA12A, ZMIZ1-AS1, MAMSTR, FAM182A, DCBLD1, POU2AF2, FMN1, ECT2L, SLC6A18, COLCA1, LINC00511, LINC01121, CASC8, CDKN2B-AS1, MZF1-AS1,
TMEM238L, BAALC-AS1, RTEL1-TNFRSF6B, PCAT1, LINC00446, OBI1-AS1, PITX1-AS1, TMEM220-AS1, CCAT2, CRTC3-AS1, LINC01475, LINC01500, CCND2-AS1, LRP1-AS, LINC01173

Disease: COLORECTAL CANCER, SUSCEPTIBILITY TO, 1
UMLS: C1837315
